Set: Cataract and cardiomyopathy
Species: Homo sapiens
Database: Enrichr library Rare Diseases AutoRIF ARCHS4 Predictions
Set type: genes associated with a disease
Resource: https://amp.pharm.mssm.edu/geneshot/

Genes (200):
ESYT1, TBC1D2B, CAPN15, ARHGEF18, UBTF, DPP7, GNB2, FAM53B, INPPL1, FBRS, CIC, CCAR2, PPP6R1, GRINA, MLLT6, RPTOR, BAG6, ZDHHC5, GAK, USF2, BTBD1, PKN1, GRK2, APH1A, ZSWIM8,
NCKAP1L, DHX37, MYO18A, ARHGEF2, ZNF710, ZMIZ2, AP5Z1, SCAF1, FLNA, CSK, CPSF1, ABCD1, CAMTA2, KLF13, AGPAT3, TMEM259, UBR4, NUCB1, TCIRG1, ABCC1, ZNF768, ARHGEF1, UBE3C, LENG8, PTGES2,
NCOR2, SLC4A2, CLPTM1, PDE4DIP, CMTR1, CENPB, ELF4, SMG5, NDOR1, ZNF865, SRRT, SYMPK, ARAP1, TRAPPC10, SRRM2, PPP1R12C, KCNAB2, ZNF316, LAMP1, PHRF1, DVL1, FAM120A, FHOD1, SIN3B, MOGS,
FLII, UPF1, PPP1R9B, NUP210, U2AF2, TMEM127, SBNO2, GRN, ANAPC2, ATXN7L3, KLF16, GCN1, GNAI2, TAOK2, PRRC2A, KIF1C, CHPF2, CLASRP, DLST, AP1B1, TATDN2, ATP2A2, RAB35, JADE2, ZNF592,
DNM2, TLE5, MROH1, NOP9, MAP3K11, TRAPPC14, ARHGAP4, DENND4B, PIEZO1, MAN2C1, DHX38, SDF4, DGKZ, RPS6KA4, SUN2, OGFR, ABHD17A, ENGASE, EML3, NELFB, HTT, PSAP, SBF1, SH3BP1, ESRRA,
TGFB1, TLN1, PRKACA, MYO9B, CPSF7, ACADVL, MAF1, OGDH, IPO13, SNRNP70, DCAF15, TUBGCP6, ATP13A1, MCM3AP, UAP1L1, SUPT6H, MFN2, PPP6R2, TNK2, HNRNPL, PRPF8, MINK1, ANXA11, NEURL4, BLTP2,
GANAB, CLUH, MAN2B1, ATXN2L, WDR81, SEC24C, PCNX3, PSMD3, REXO1, PIP5K1C, PKD1P1, TBC1D9B, HDAC10, EIF4G1, WDTC1, MGAT1, CLCN7, CSNK1G2, TPCN1, AMDHD2, PLEKHM2, TYK2, CTSZ, NPLOC4, FASTK,
PLEKHO2, INTS1, ANKRD52, CUL9, SEPTIN9, SMARCD2, EHBP1L1, USP19, AKAP8L, MAPKAPK2, XAB2, IRAK1, AKT1, DNASE1L1, GMIP, HMGXB3, ADAM15, TRRAP, MEF2D, PI4KA, RAPGEF1, KDM5C, GAA, MAN1B1, CDC37
